PMC6961210-mmc4.xlsx-Nerve DOWN-Ensembl Gene ID
Homo sapiens, Enrichr library Rummagene signatures

Study: PMC6961210
Set type: gene sets mined from supplementary tables of open-access papers
Resource: https://rummagene.com/

Labelled down (704):
ATP6V1B1, ZBTB16, PRKN, SERPINE2, GGT1, NCAM1, ZSCAN18, KCNMB4, PAQR6, GNG12, GRIK2, BCAS3, SGSM1, PCDH12, CACNA1A, FGF2, IQSEC2, ATP6V1G2, TIPE3, CD151, TMC7, CRELD1, SULT1C4, ATL3, S100A7,
DRP2, FIBIN, WNT5B, HEY2, PRSS27, NUDT7, FGF1, TUSC1, PKD2, RASL11B, TNXB, POMGNT1, ASIC3, FOXP2, TLL2, FAM47E, MAL, SFTPA1, NIPAL3, CTNND2, MYL1, PLEKHA7, CALHM2, MYL9, GPR137C,
DUSP26, SPTSSA, EDIL3, PODN, ZCCHC12, SCIN, BACE2, TLCD3A, NOVA1, FAM177A1, CALD1, AXL, MAPK8IP2, FAM13C, CRNN, PGC, SOX18, TUBB2A, GPM6B, POPDC3, PLP1, GFAP, PTGIS, MICU3, C1QTNF9B,
TXNDC15, FAM167B, CCL26, KCNMB1, AFAP1, GLT8D2, KIF19, MRGPRF, ADGRB2, GNG11, TCEAL3, SYT15B, SERPINE1, KDELR3, TMEM119, FBN1, KCNF1, SFTPA2, EID2B, LGR6, LUM, PLPP4, ATP6V0E1, GALNT16, SYNDIG1,
DNAJB4, NGEF, DAAM2, CTSK, TACR2, TPRN, CES4A, SLC45A3, CNKSR1, LRRC7, CYP2U1, SYDE1, HOXA3, RSAD1, CAVIN1, COX4I2, ATOH8, ZHX2, CASTOR1, PTGFR, COL3A1, CSGALNACT1, CLGN, NCKAP5, DYNLT2B,
SRPK3, RTL8C, NHLRC1, MATN2, IGIP, PINK1, MEOX1, GLRB, REEP2, OBSCN, BEGAIN, TMEM240, TMEM81, CAMK2N1, FMO2, PACSIN3, EVA1A, DNM3, RAB40A, TMEM278, SV2A, UCHL1, HTRA1, EVA1C, PEX5L,
MEDAG, PCDH9, SPOCK1, SORCS2, C1QTNF9, LIMCH1, EGFR, S100A6, FLRT1, FAM47E-STBD1, PAX8, IFT43, PXDC1, PLXDC1, ZNF536, ZFP3, TNXA, FBLN2, ADAM22, CYP7B1, MAPT, SLC52A3, PRKCE, ZNF205, ZNF697,
GGTLC1, SLC6A1, SOX8, MFAP4, GPR173, PPP1R1C, PLEKHH1, GTF2IRD2B, ENDOU, MSRB3, MISP3, EGLN3, DGKG, ADGRD1, DLL4, CFAP300, DKK3, RIN1, DCLK3, TMEM125, RASAL1, TRAM1L1, APLP1, MT1X, SFTPC,
CFL2, SCRG1, CSPG4, FKBP1B, SLAIN1, CCM2L, PPP1R13L, JAM2, SLC22A3, NECAB1, SULT1C3, BMP8A, CARD14, GGTA1, MUC20, SPINT1, ADCY2, RIMS4, SOCS5, KLRG2, SLC25A48, FGD5, NKX6-2, ZDHHC11B, LYNX1,
MAG, DAB2, SH3TC2, GRIN2C, CYP1A1, GIPC1, CCDC184, MIEF2, BBS5, LIMS2, ANKS1B, REEP1, PLEKHA4, CORT, BEND6, NT5E, ATP13A4, SLC44A4, SPRR3, SMAGP, STEAP1, FXYD7, ITGA11, SORCS3, FLYWCH1,
PDE1C, PARD6A, SOX7, ELFN2, NOSTRIN, NEK7, TRIP10, LOXL3, TSHZ3, DCUN1D2, NFASC, GRK5, SCARF2, SCN4B, OLIG1, MMP24, ZFYVE21, PLXNB3, NRN1, SCARA5, VIM, VIPR1, OSMR, ACOX3, ACOT11,
CHADL, B3GLCT, KCNE2, CHAC1, ADAM33, TRPM4, NBEAL1, ENPP6, CPNE2, SMIM13, SYT15, PROM2, OLFML2A, ITGBL1, MYH3, PPFIA4, ITGB5, MXRA8, HHIPL1, RNF112, MRAP2, FRMD6, PPP1R3F, LRRC32, DDR2,
FOXC2, LSMEM2, AGAP2, TGFB1I1, CUBN, CYP4X1, ILDR2, PNCK, ABCA2, IL17RE, COX6B1, WIPI1, HECW2, CAP2, COQ10A, SCN7A, GGT5, ID4, COLEC12, FBXO44, FAM162A, SELENOW, KLC2, CDCP1, GGT2P,
VASN, ACYP2, B3GNT9, ZNF366, CCDC80, RASGEF1C, SGCD, KIAA1755, DPYSL2, TMEM47, HSPA12B, CMTM5, TMEM255A, FBXL16, CACNB4, PLEKHF1, HRH1, NALCN, THBS1, ADAMTS2, SLCO1C1, TGFB2, P4HA2, ARHGEF25, FN1,
PHETA2, COL5A3, ASPA, PKIA, MVK, SPNS2, IKBIP, KRT222, TFPI, OPN1SW, CALU, CDK14, PRUNE2, TBXA2R, TMEM74B, SURF1, KIFC3, ANXA2P2, TMED9, SLC39A13, SACK1F, EMP2, ALDH3A1, MYH14, APBB1,
ITGB1BP2, BEX4, MAGI2, GLB1L2, SYNC, MT2A, STOX2, ACTA2, KRT19, ZCCHC18, TMPRSS5, NUAK1, CCDC92, PCP4, CDO1, AKR1B10, PDLIM3, ADGRB1, PRRT2, VEGFD, TIMP2, ADRA2C, STEAP1B, CEBPZOS, MAP6D1,
F8, CACNA1C, ITGAV, CAMK1G, NDRG4, NUDT9, TUBB3, RAPGEF4, IDH2, PCDHGA5, PCDHGB8P, PHKG1, ARHGAP22, PAIP2B, TMEM231, KLK6, ITGA5, TPM2, B3GAT2, PGM5, LHFPL6, COMP, MSTN, RASL12, NKX3-1,
ADARB2, TGFBI, SUSD2, SFTPB, KIF1A, BMPER, OXTR, COQ8A, NAV3, SHROOM4, RMND5B, RRAS, PDE3A, ANXA2, TNMD, NGF, NFIB, ABCA6, HIGD1B, SPEG, KCNH8, CAST, VXN, MYRF, COL5A2,
PRKAA2, MYOZ1, NXPH3, SMARCD3, DSEL, CALY, SLC27A1, LMOD1, MPRIP, RASIP1, GRIP2, TCEA2, DOK5, RIC3, PRSS23, KCNMA1, PSMA2, DNM1, COX6C, KLF8, SHISA4, FRS3, ISM1, MYL11, COLQ,
VAMP2, SPHK1, NID2, IGFBP7, PCDHGA12, HSBP1L1, LHCGR, SEC16B, GGTLC3, FAM81A, SLC25A27, FRRS1L, KLK4, UCN2, SNORC, BCAS1, NPNT, RHOBTB2, CYB5D2, BMP7, HEPACAM, NAPSA, VIPR2, ALG1, SMOC2,
PPP1R3C, DNAJC6, FBXW4, ADAMTSL5, CNP, S100A7A, P2RY6, LYNX1-SLURP2, COL5A1, FOXS1, VDR, RTL8B, GSTM5, COPZ2, CAV1, KIAA1614, KCNIP3, DIPK1A, AGER, STOML1, CDK18, CX3CL1, ERBB2, INAFM2, FAIM2,
WNT9A, ITGA3, BMP8B, KCNIP1, OSCP1, MTLN, IRAG1, NIM1K, TRIM9, SSPN, WSCD2, RNLS, SLC45A1, KRT7, SFRP4, TMEM150C, DTNA, NKAIN2, ZNF524, P3H3, COL23A1, TMEM59L, KCNA5, PITX1, LYRM9,
GPR176, HACD1, SPAAR, SEMA4F, NYAP1, CDH15, ENO2, JAM3, RAB40AL, DTX3, FSTL1, ZDHHC11, SEPTIN3, PNMA2, CASZ1, LMO4, ALG1L2, CAVIN3, TMEM130, TGM1, AKR1B15, ABHD14A, TTLL7, SP6, GDPD3,
GJC2, NPAS2, RARB, EML1, MROH6, CNTN1, ZNF385B, SPRN, KLHDC9, LIPF, SMAD6, HACL2, COL1A2, INMT, RTL8A, ST3GAL1, KCNJ10, KRT13, TRAM2, RPP25, CHST3, ACTA1, TSPAN15, TNNI1, S100A7P3,
LDB2, SMTNL1, WDR17, PRELP, NAT14, PRRX1, LPAR1, ISLR, CTNNA3, LRRC73, GRID1, KRT8, PLLP, DLL1, ENHO, GSTM1, INPP5J, GTF2IRD2, MEGF10, GJC3, ARSJ, LOXL1, CEMIP, SORT1, RAB32,
ANTXR1, WASF3, GPR162, ENO3, PFKFB2, TCEAL5, HPCAL1, HSD17B3, RRAGD, NUDT8, SHE, CAMK2B, MXRA7, NIBAN2, EFEMP2, PPIC, GGT3P, GGTLC2, KCTD1, TRAPPC12, SLC39A11, CLASP2, CRIM1, SASH1, SHISA7,
L1CAM, DIRAS1, SEMA5A, LZTS1, C1QTNF2, LARP6, HMGCLL1, SLC22A5, UPK3B, ZNF667, CLMP, GPX7, ABI3BP, MYLK, FAM114A1, STMN2, SHANK3, RAB40B, COXFA4L2, EPHB3, CDK5R1, SYNJ2, PREX2, FOXL1, CYSRT1,
CCN5, THNSL2, RAB6B, MAP3K10, FA2H, PGAP3, IRX3, BCL6B, DBNDD2, CLDN11, NDUFV3, MYOCD, LMO7, RASL10A, PLAAT1, PRDM6, MAP3K6, PALM, TG, SLC35F6, SEC14L5, PCDH10, SEPTIN4, GPX8, MBP,
THY1, TPO, GAS1, ADSS1
